# KDM5B (lysine demethylase 5B)

Organism: Homo sapiens
Source: ChEA3 tissue library, circulatory
Content: genes co-expressed with the factor in samples of this tissue

Co-expressed genes (300):
ZNF627, NBAS, TP53BP1, AC093616.4, DHX40, HDLBP, POFUT4, VIRMA, COPA, TRIM17, MTMR4, RP11-317B17.4, PLCG2, ZNF132, IFT70A, VIPAS39, FBXO38, SPECC1L, TM9SF2, XPNPEP1, DOCK1, ZSCAN20, ZFYVE9, LSM11, KLHL20,
SACK1A, EXOC4, AC139103.1, AL109923.1, BCAT1, SEC23A, CHD8, CCNY, GOLGA3, TNKS, EIF4B, RP11-192M23.1, COPB1, CHD6, IMPG2, MEX3C, FBH1, SEC31A, KHNYN, ITPR2, ZFP90, ZMYM4, BBS12, FNDC3B, CPD,
SLC25A14P1, NFU1P2, SLC16A1, PPP4R1, SETDB1, AC092835.2, IFT70B, SLC9C2, MYL6BP1, FOCAD, YEATS2, PLLP, CUL7, H3C11, PIK3R4, MYO1E, CDC42EP3P1, YPEL4, FAM114A1, DHX32, DDB1, RP11-39E3.5, RP3-522J7.5, NRG3, UGGT1,
H4C11, GLG1, EPB41L5, MFAP3, CCNG1, ZNF436, H2AC7, ALDH18A1, ATXN7L3B, TRAPPC11, ZDBF2, RP5-1065J22.4, RETREG3, ECPAS, CNTNAP3P2, ZNF792, ZSCAN26, SLC8A3, RAF1P1, KDM1A, P4HA3, RBMXL3, SLC2A3P4, RNF41, EML1,
DENND5A, R3HDM2P1, SP7, MRAP2, ACER2, PSEN1, DIXDC1, DYM, ZNF625, ZNF805, WDR11, MAGED4B, PTPRB, RP11-635N19.2, NSFP1, MED23, RIC1, AHNAK2, GPR161, CAND1, RBM15B, KDM5A, ANO6, NECTIN3, COP1,
RP1-128O3.5, ST8SIA2, MSH3, COPB2, DIP2B, CERK, ZNF322, NUAK1, CDK13, ARRDC3, FBXW11, ZNF518B, H1-2, RP11-511P7.4, EIF2S3, KLHDC10, PPP1R3B, SLC9A7P1, ZBED6, NBR1, RP11-430H12.2, NOX4, ASCC3, PLK2, MMS19,
KLHL9, RPS6KC1, IGBP1, HOMER1, GDI2, SAMM50P1, DESI2, GAB2, VPS41, SCN8A, ELP2, MAGED2, CYFIP1, CSNK1G1, H1-4, RP11-504G3.4, RBM17P2, DHX8, SLC39A10, SMG1P6, PLD1, CTC-507E2.2, FTH1P24, EGLN1, ZNF112,
PTCH2, GAPDHP55, H4C1, ATP1B1P1, MPI, DUSP6, MTMR3, ZNF616, TTC23, ASB7, ZSCAN23, H4C5, RP11-212D19.5, CSGALNACT1, KIAA0753, WDR47, SIX4, ATRN, SLC25A39P1, RNY4P13, ZNF449, LAMA4, RPL32P29, RP11-479I16.2, RP11-57K17.1,
SLC2A1, ZNF229, NRSN1, CTNNAL1, NCOA4, TRO, RYK, MAGI1, SNX25, RP11-98J23.2, ANKIB1, USP9X, H3C4, SPTAN1, KRT8P29, RPS20P31, ZXDA, OR5BK1P, H2BC15, MARK3P1, NUP133, RP13-672B3.5, CALHM5, TBC1D9, ZFP62,
TNFRSF10D, BFAR, RP11-359B20.1, CAPNS2, ZNF511-PRAP1, RBSN, SPAG4, CHD3, UBFD1, DPRXP1, SEL1L, CRKL, BBS9, SPATA7, MBTPS1, TTC21B, ZKSCAN4, RNF169, RP11-453E17.4, AKR7A2P1, PLEKHA8, SMG1P5, CIMIP7, IMPG1, GTF3C3,
KRT18P31, AKT3, MTND5P27, FHIP2A, PDXDC1, MAGED4, TSPAN6, P3H1, SAMD13, FBXO21, INTS4, AMOTL1, AC006499.5, CTAGE6, PTTG1IP, SLC25A2, ATP7A, TBC1D16, RNF216, SYT11, PRDX2P3, RPL13P4, COPG1, DCBLD1, RP11-430C7.2,
HEATR5B, ITGAV, RP11-666F17.2, RPL7L1P12, CCDC71L, RBM17P3, ARHGEF28, RP11-299J3.6, RP3-363L9.1, LDHAL6B, IFT172, RP11-386M24.5, RP11-631M21.7, LRP6, ATMIN, TRPC5, FLNB, TMTC4, KDM3B, SLC30A5, TXLNA, RP3-382I10.7, H2AC21, TNFRSF10B, TAS2R50
